microRNA: rno-miR-1224
Species: Rattus norvegicus
Database: miRDB v6.0
Method: targets predicted by MirTarget, scored from 50 to 100; a score above 80 is most likely real

Predicted targets, score 80 to 90 (25):
Wnt9a, Dtd1, Msl1, Tmed7, Mpc1, Gsc2, Rabl3, Rfk, Ppp1r9b, Cdip1, Lbp, Ak5, Arhgef28, Shisa7, Sipa1l3, Qtman, Camk2d, Syt4, Nup42, Pip4p2, Pex1, Klhl7, Senp6, Trpv5, Lias

Predicted targets, score 90 to 100 (6):
Mdh1b, Rb1, Rbm41, Tmem97, Ptprz1, Mrpl47
